Organism: Homo sapiens
Source: miEAA, miRTarBase mature

microRNAs (98):
- hsa-miR-1273h-5p
- hsa-miR-3913-5p
- hsa-miR-548at-5p
- hsa-miR-149-3p
- hsa-miR-4635
- hsa-miR-6513-5p
- hsa-miR-6736-3p
- hsa-miR-3122
- hsa-miR-1248
- hsa-miR-6864-5p
- hsa-miR-4257
- hsa-miR-526b-5p
- hsa-miR-6815-3p
- hsa-miR-1910-3p
- hsa-miR-6511a-5p
- hsa-miR-4684-3p
- hsa-miR-2115-5p
- hsa-miR-4537
- hsa-miR-22-5p
- hsa-miR-7156-5p
- hsa-miR-7977
- hsa-miR-6890-3p
- hsa-miR-4287
- hsa-miR-3913-3p
- hsa-miR-6086
- hsa-miR-6817-3p
- hsa-miR-4677-5p
- hsa-miR-6864-3p
- hsa-miR-6883-5p
- hsa-miR-3672
- hsa-miR-525-5p
- hsa-miR-4728-5p
- hsa-miR-4772-3p
- hsa-miR-4695-3p
- hsa-miR-5586-3p
- hsa-miR-887-5p
- hsa-miR-7106-5p
- hsa-miR-6828-5p
- hsa-miR-3183
- hsa-miR-5590-3p
- hsa-miR-7110-3p
- hsa-miR-3689a-3p
- hsa-miR-372-5p
- hsa-miR-375-3p
- hsa-miR-6780a-5p
- hsa-miR-2681-5p
- hsa-miR-106a-3p
- hsa-miR-3689c
- hsa-miR-30c-2-3p
- hsa-miR-6845-3p
- hsa-miR-6769b-3p
- hsa-miR-5197-5p
- hsa-miR-6785-5p
- hsa-miR-30b-3p
- hsa-miR-1255b-2-3p
- hsa-miR-1266-3p
- hsa-miR-3689b-3p
- hsa-miR-642b-5p
- hsa-miR-6800-3p
- hsa-miR-6779-5p
- hsa-miR-4273
- hsa-miR-5692a
- hsa-miR-6788-5p
- hsa-miR-4685-3p
- hsa-miR-561-3p
- hsa-miR-6739-3p
- hsa-miR-3180-5p
- hsa-miR-2116-5p
- hsa-miR-487a-3p
- hsa-miR-873-3p
- hsa-miR-3613-3p
- hsa-miR-3622b-5p
- hsa-miR-154-3p
- hsa-miR-450a-1-3p
- hsa-miR-371b-5p
- hsa-miR-759
- hsa-miR-5088-3p
- hsa-miR-1304-3p
- hsa-miR-616-5p
- hsa-miR-135a-5p
- hsa-miR-373-5p
- hsa-miR-371a-5p
- hsa-miR-9500
- hsa-miR-5591-3p
- hsa-miR-6873-3p
- hsa-miR-6799-5p
- hsa-miR-4469
- hsa-miR-142-5p
- hsa-miR-30c-1-3p
- hsa-miR-520a-5p
- hsa-miR-1306-5p
- hsa-miR-2467-3p
- hsa-miR-377-5p
- hsa-miR-4723-3p
- hsa-miR-6126
- hsa-miR-135b-5p
- hsa-miR-383-3p
- hsa-miR-7113-3p

microRNA set: TRIM66
